# isopentenyl diphosphate biosynthetic process, mevalonate pathway

Organism: Sus scrofa
Source: Gene Ontology annotations
Aspect: biological process
Evidence codes: IBA biological aspect of ancestor; IEA electronic annotation

The chemical reactions and pathways resulting in the formation of isopentenyl diphosphate, via the intermediate mevalonate. This pathway converts acetate, in the form of acetyl-CoA, to isopentenyl diphosphate (IPP), the fundamental unit in isoprenoid biosynthesis, through a series of mevalonate intermediates.

Genes annotated directly (5):
- HMGCR (3-hydroxy-3-methylglutaryl-CoA reductase): involved in, IEA
- HMGCS1 (3-hydroxy-3-methylglutaryl-CoA synthase 1): involved in, IEA
- MVD (mevalonate diphosphate decarboxylase): involved in, IEA; IBA
- MVK (mevalonate kinase): involved in, IBA; IEA
- PMVK (phosphomevalonate kinase): involved in, IBA; IEA

Identifier: GO:0019287
Synonyms: Ac-MVA pathway; acetate-mevalonate pathway; isopentenyl diphosphate anabolism, mevalonate pathway; isopentenyl diphosphate biosynthetic process via mevalonate; isopentenyl diphosphate formation, mevalonate pathway; isopentenyl diphosphate synthesis, mevalonate pathway
Parent terms: is a acetyl-CoA metabolic process; is a isopentenyl diphosphate biosynthetic process
